L-leucine transmembrane transporter activity
Rattus norvegicus, Gene Ontology annotations

Enables the transfer of L-leucine from one side of a membrane to the other. L-leucine is 2-amino-4-methylpentanoic acid.

Identifier: GO:0015190
Parent terms: is a neutral L-amino acid transmembrane transporter activity; is a L-amino acid transmembrane transporter activity; is a branched-chain amino acid transmembrane transporter activity
Aspect: molecular function
Evidence codes: IDA direct assay; IEA electronic annotation; ISO sequence orthology; ISS sequence or structural similarity

Genes annotated directly (8):
- Slc43a1 (solute carrier family 43 member 1): enables, IEA; ISO
- Slc6a14 (solute carrier family 6 member 14): enables, IDA PMID:22561015
- Slc7a5 (solute carrier family 7 member 5): enables, ISS; IEA; ISO
- Slc43a2 (solute carrier family 43 member 2): enables, IEA; ISO
- Slc38a9 (solute carrier family 38, member 9): enables, ISO
- Slc7a4 (solute carrier family 7, member 4): enables, ISO
- Slc7a8 (solute carrier family 7 member 8): enables, IEA; ISO
- Slc3a2 (solute carrier family 3 member 2): enables, ISO
